Gene set: KEGG_MEDICUS_REFERENCE_NECL1_INTERACTIONS
Species: Homo sapiens
Database: MSigDB 2026.2.Hs, KEGG MEDICUS pathways
Description: Pathway Definition from KEGG: (NECTIN1,NECL1/2/3/4) == NECL1 -> (MPP3,PALS2,EPB41L3,EPB41L1) -> (ACTB,ACTG1). NECL1 interactions. Pathway ID: N01953. Pathway type: Reference. Pathway class: nt06546 IgSF CAM signaling.
Exact source: N01953

Members (11):
CADM2, ACTG1, MPP3, ACTB, CADM4, NECTIN1, EPB41L3, CADM3, PALS2, EPB41L1, CADM1
